Synthesis of PIPs at the plasma membrane
Homo sapiens, Harmonizome dataset Reactome Pathways 2014

Link: http://www.reactome.org/PathwayBrowser/#/R-HSA-1660499
Set type: pathway

Genes (33):
INPP4A INPP4B INPP5D INPP5J INPP5K INPPL1 MTM1 MTMR1 MTMR14 MTMR3 MTMR6 PI4K2A PI4K2B PIK3C2A PIK3C2B PIK3C2G PIK3CA PIK3CB PIK3CD PIK3CG PIK3R1 PIK3R2 PIK3R3 PIK3R5 PIK3R6
PIP4K2A PIP4K2B PIP5K1A PIP5K1B PIP5K1C PTEN SYNJ1 SYNJ2
